regulation of cell shape
Sus scrofa, Gene Ontology annotations

Any process that modulates the surface configuration of a cell.

Identifier: GO:0008360
Parent terms: is a regulation of cell morphogenesis; is a regulation of biological quality
Child terms with annotated genes: establishment or maintenance of cell polarity regulating cell shape (2)
Aspect: biological process
Evidence codes: IBA biological aspect of ancestor; IEA electronic annotation; ISS sequence or structural similarity

Genes annotated directly (7):
- VEGFA (vascular endothelial growth factor A): involved in, IEA; ISS
- POPDC1 (popeye domain cAMP effector 1): involved in, ISS; IEA
- ERMN (ermin): involved in, IEA; IBA
- CCL3L1 (chemokine (C-C motif) ligand 3-like 1): involved in, ISS; IEA
- ANXA1 (annexin A1): involved in, IEA; ISS
- KIT (KIT proto-oncogene, receptor tyrosine kinase): involved in, ISS
- VIL1 (villin 1): involved in, IEA; ISS

Genes annotated directly: involved in, IEA (32):
- HCK (HCK proto-oncogene, Src family tyrosine kinase)
- DNMBP (dynamin binding protein)
- ALDOA (aldolase, fructose-bisphosphate A)
- PALMD (palmdelphin)
- CCL11 (chemokine (C-C motif) ligand 11)
- PTK2B (protein tyrosine kinase 2 beta)
- FGR (FGR proto-oncogene, Src family tyrosine kinase)
- PALM (paralemmin)
- SEMA4A (semaphorin 4A)
- PALM3 (paralemmin 3)
- FGD1 (FYVE, RhoGEF and PH domain containing 1)
- TBCCD1 (TBCC domain containing 1)
- SEMA3E (semaphorin 3E)
- EPS8 (EGFR pathway substrate 8, signaling adaptor)
- P2RY1 (purinergic receptor P2Y1)
- SYNE3 (spectrin repeat containing nuclear envelope family member 3)
- MKLN1 (muskelin 1)
- DMTN (dematin actin binding protein)
- CCL2 (chemokine (C-C motif) ligand 2)
- ARHGAP18 (Rho GTPase activating protein 18)
- CRK (CRK proto-oncogene, adaptor protein)
- PEAK3 (PEAK family member 3)
- CSF1R (colony stimulating factor 1 receptor)
- DAPK3 (death associated protein kinase 3)
- FES (FES proto-oncogene, tyrosine kinase)
- TAOK2 (TAO kinase 2)
- PALM2AKAP2 (PALM2 and AKAP2 fusion)
- ARAP1 (ArfGAP with RhoGAP domain, ankyrin repeat and PH domain 1)
- SEMA4D (semaphorin 4D)
- KDR (kinase insert domain receptor)
- COCH (cochlin)
- F11R (F11 receptor)

Genes annotated directly: involved in, IBA (12):
RDX RAC2 PLXNC1 F1RSX1 PLXND1 MSN RAC3 PLXNB3 CDC42EP3 RHOBTB1 NF2 C1H15orf62

Genes annotated directly: involved in, IBA; IEA (9):
MYO10 PLXNB1 CDC42EP4 EZR CDC42EP5 CDC42EP1 FAM171A1 PLXNB2 CDC42EP2

Further genes annotated to more specific terms (2):
PARVB PARVG
